Kinase: HIPK3 (homeodomain interacting protein kinase 3)
Species: Homo sapiens
Database: PTMsigDB
Category: kinase substrate sites from in vitro kinase-to-phosphosite screens

Substrates and sites (31):
- SETD1A (SET domain containing 1A, histone lysine methyltransferase): S470
- SNW1 (SNW domain containing 1): S182
- CLASP1 (cytoplasmic linker associated protein 1): S254
- CTTN (cortactin): T399; T401
- BET1L (Bet1 golgi vesicular membrane trafficking protein like): S9
- SCRIB (scribble planar cell polarity protein): S1541; S1448; T1545
- PLA2G4A (phospholipase A2 group IVA): S724
- GATAD2B (GATA zinc finger domain containing 2B): S122; T120
- MARCKS (myristoylated alanine rich protein kinase C substrate): S26
- BAG3 (BAG cochaperone 3): S173; T285
- SEC16A (SEC16 homolog A, endoplasmic reticulum export factor): S153
- TRIM25 (tripartite motif containing 25): S100
- EIF2A (eukaryotic translation initiation factor 2A): T487
- LIMCH1 (LIM and calponin homology domains 1): S58; T56
- GIGYF2 (GRB10 interacting GYF protein 2): S236
- DDX20 (DEAD-box helicase 20): T705
- CHERP (calcium homeostasis endoplasmic reticulum protein): S815
- APC (APC regulator of Wnt signaling pathway): S943
- UBAP2L (ubiquitin associated protein 2 like): S470
- ZRANB2 (zinc finger RANBP2-type containing 2): S305
- HIPK3 (homeodomain interacting protein kinase 3): S362
- REPS1 (RALBP1 associated Eps domain containing 1): S529
- EIF4G1 (eukaryotic translation initiation factor 4 gamma 1): T120
- ADD1 (adducin 1): S12
- EML4 (EMAP like 4): S146
- CHAF1B (chromatin assembly factor 1 subunit B): S410
- GTF2F1 (general transcription factor IIF subunit 1): T389
- IRF2BP2 (interferon regulatory factor 2 binding protein 2): S175
- DCP1A (decapping mRNA 1A): S485
- CNOT12 (CCR4-NOT transcription complex subunit 12): S494
- SGTA (small glutamine rich tetratricopeptide repeat co-chaperone alpha): T81
